Gene set: H3K4me1_CH12.LX_mm9_2 (part 2 of 3)
Species: Mus musculus (genes given as human orthologs)
Database: Harmonizome dataset ENCODE Histone Modification Site Profiles
Set type: histone modification site profile
Association: gene-histone modification site profile associations by modification of histone near gene in cell line
Measurement: histone DNA-binding by ChIP-seq

Genes, continued:
GPBAR1 GPC5 GPCPD1 GPD1L GPD2 GPHA2 GPHN GPM6A GPN1 GPN2 GPN3 GPNMB GPR107 GPR108 GPR132 GPR135 GPR137 GPR137B GPR137C GPR141 GPR142 GPR146 GPR151 GPR157 GPR160
GPR162 GPR174 GPR180 GPR3 GPR31 GPR34 GPR55 GPR65 GPR82 GPR84 GPRASP1 GPRASP2 GPRC5A GPS1 GPS2 GPSM1 GPSM2 GPSM3 GPT GPT2 GPX1 GPX6 GRAMD1B GRAMD1C GRAMD2A
GRAMD2B GRB14 GREB1L GRHL1 GRHL2 GRHL3 GRHPR GRID2IP GRIFIN GRIK4 GRIN1 GRINA GRIPAP1 GRK4 GRK5 GRM6 GRM8 GRPEL1 GRWD1 GRXCR1 GRXCR2 GSAP GSDMA GSDMD GSK3A
GSK3B GSKIP GSPT1 GSR GSS GSTA1 GSTA4 GSTM1 GSTM4 GSTM5 GSTO2 GSTP1 GSTT1 GSTZ1 GTF2A1 GTF2B GTF2F1 GTF2F2 GTF2H2 GTF2H4 GTF2H5 GTF2I GTF2IRD1 GTF2IRD2 GTF3A
GTF3C1 GTF3C2 GTF3C5 GTF3C6 GTPBP1 GTPBP2 GTPBP3 GTPBP6 GTPBP8 GTSF1 GUCY1A1 GUCY2GP GULOP GUSB GVINP1 GXYLT1 GYG1 GYPA GZF1 GZMA H1-0 H1-1 H1-10 H1-2 H1-3
H1-5 H1-7 H2AC1 H2AC11 H2AC12 H2AC13 H2AC14 H2AC15 H2AC21 H2AC25 H2AC6 H2AC7 H2AC8 H2AZ1 H2AZ2 H2BC1 H2BC11 H2BC12 H2BC13 H2BC14 H2BC15 H2BC17 H2BC26 H2BC3 H2BC4
H2BC6 H2BC7 H2BC8 H2BC9 H2BP2 H3-3A H3-3B H3C1 H3C11 H3C2 H3C4 H4C11 H4C12 H4C13 H4C14 H4C16 H4C4 H4C6 H4C8 H4C9 HAAO HABP4 HACD1 HACD2 HACD3
HACD4 HACL1 HACL2 HADH HAGH HAGHL HAL HAMP HARS1 HARS2 HAS2 HASPIN HAT1 HAUS1 HAUS2 HAUS3 HAUS4 HAUS5 HAUS6 HAUS7 HAVCR1 HBB HBE1 HBQ1 HBS1L
HCAR2 HCFC2 HCK HCN2 HCN3 HCST HDAC1 HDAC10 HDAC11 HDAC2 HDAC3 HDAC5 HDDC2 HDDC3 HDGFL2 HDHD2 HDHD5 HDIP1 HEATR1 HEATR5A HEATR5B HEATR6 HEATR9 HEBP1 HECTD3
HECTD4 HELB HELLS HELQ HELZ2 HEMGN HEMK2 HEPACAM2 HERC2 HERPUD2 HES2 HES3 HES5 HES6 HEXB HEXD HEY2 HEYL HGFAC HGH1 HGS HGSNAT HHEX HHIP HHIPL1
HIBADH HIBCH HIC1 HIC2 HID1 HIF1A HIF1AN HIGD1A HIKESHI HILPDA HINFP HINT1 HINT2 HINT3 HIP1 HIP1R HIPK1 HJURP HK2 HLA-A HLA-DMB HLA-DOB HLA-DQA1 HLA-E HLA-G
HLCS HLTF HMBOX1 HMBS HMCN1 HMG20B HMGA1 HMGB1 HMGCL HMGCLL1 HMGCR HMGCS2 HMGN1 HMGN2 HMGN3 HMGN5 HMGXB3 HMGXB4 HMOX2 HMX2 HNF1B HNRNPA0 HNRNPAB HNRNPC HNRNPF
HNRNPK HNRNPLL HNRNPM HNRNPU HNRNPUL1 HOMER2 HOMER3 HOMEZ HOOK2 HOOK3 HORMAD2 HOXA1 HOXA10 HOXA3 HOXA4 HOXA6 HOXB2 HOXB4 HOXB9 HOXC10 HOXC8 HOXD4 HP1BP3 HPCA HPCAL1
HPCAL4 HPD HPDL HPF1 HPGDS HPS1 HPS4 HPS6 HPSE2 HRAS HRC HRH4 HROB HS1BP3 HS2ST1 HS3ST1 HS3ST3B1 HS3ST6 HSBP1 HSCB HSD11B1 HSD11B2 HSD17B11 HSD17B12 HSD17B13
HSD17B14 HSD17B2 HSD17B4 HSD17B6 HSD17B7 HSD17B8 HSD3B7 HSDL1 HSDL2 HSF2 HSF2BP HSH2D HSP90AB1 HSPA12B HSPA13 HSPA2 HSPA4 HSPA4L HSPA5 HSPA9 HSPB3 HSPB6 HSPB9 HSPG2 HSPH1
HTR2A HTR4 HTT HUS1B HYAL1 HYAL2 HYAL3 HYCC1 HYCC2 HYDIN HYI HYLS1 HYPK IAH1 IARS1 IARS2 IBA57 IBTK ICA1L ICAM1 ICAM2 ICAM4 ICAM5 ICOSLG IDH1
IDH2 IDH3B IDI1 IDNK IDO1 IDS IDUA IER2 IER3 IER5 IFI16 IFI44 IFIH1 IFIT1 IFIT2 IFIT3 IFITM2 IFITM3 IFNA1 IFNA4 IFNAR2 IFNB1 IFNG IFNGR1 IFNGR2
IFNK IFNL2 IFNLR1 IFRD1 IFRD2 IFT122 IFT172 IFT22 IFT25 IFT27 IFT38 IFT43 IFT46 IFT52 IFT54 IFT56 IFT57 IFT70B IFT74 IFT80 IFT81 IFT88 IGBP1 IGDCC3 IGFALS
IGFBP4 IGFBP6 IGFBP7 IGFLR1 IGHMBP2 IGLL1 IGSF11 IGSF23 IGSF3 IGSF5 IK IKBIP IKBKB IKBKG IKZF4 IKZF5 IL11RA IL12A IL12B IL12RB1 IL12RB2 IL15 IL15RA IL17D IL17RA
IL17RD IL18BP IL18R1 IL18RAP IL1A IL1B IL1RAP IL1RN IL2 IL21 IL22RA2 IL23A IL25 IL27 IL27RA IL2RA IL2RB IL3 IL36A IL36G IL4R IL5RA IL6 IL6ST IL7R
ILF2 ILF3 ILKAP IMMP1L IMMT IMP3 IMPA1 IMPA2 IMPDH1 INAFM1 INAVA INCA1 INCENP ING1 ING4 ING5 INHBA INHBC INHBE INKA1 INKA2 INO80 INO80B INO80C INPP1
INPP4A INPP4B INPP5A INPP5D INPP5E INPP5F INPPL1 INSL5 INSL6 INSYN1 INSYN2B INTS1 INTS10 INTS11 INTS14 INTS15 INTS2 INTS3 INTS4 INTS5 INTS6L INTS9 INVS IP6K1 IPMK
IPO11 IPO4 IPO5 IPO8 IPO9 IPPK IQCB1 IQCC IQCE IQCF3 IQCH IQCK IQGAP1 IQGAP2 IQSEC1 IQSEC2 IRAK3 IRAK4 IREB2 IRF2 IRF2BP1 IRF4 IRF5 IRF7 IRF9
ISCA1 ISCA2 ISG15 ISG20 ISL2 ISLR ISLR2 ISOC2 IST1 ISY1 ISYNA1 ITCH ITFG1 ITFG2 ITGA2B ITGA5 ITGA6 ITGA7 ITGA8 ITGAM ITGAV ITGAX ITGB1BP1 ITGB1BP2 ITGB3
ITGB3BP ITGB4 ITGB5 ITGBL1 ITIH1 ITIH3 ITIH4 ITIH5 ITM2C ITPA ITPK1 ITPKA ITPKB ITPKC ITPR1 ITPR2 ITPR3 ITPRID2 ITPRIP ITPRIPL1 ITSN2 IVD IVL IWS1 IZUMO1R
IZUMO4 JAGN1 JAK1 JAKMIP2 JAML JAZF1 JKAMP JMJD4 JMJD7 JMJD8 JMY JOSD1 JOSD2 JPH1 JPT1 JPT2 JPX JRK JSRP1 JTB JUNB KANK2 KANSL1L KANSL2 KASH5
KAT14 KAT2A KAT2B KAT5 KAT6A KAT6B KATNA1 KATNAL1 KATNAL2 KATNB1 KATNBL1 KATNIP KAZALD1 KAZN KBTBD11 KBTBD12 KBTBD13 KBTBD2 KBTBD3 KBTBD6 KBTBD7 KBTBD8 KCMF1 KCNA6 KCNA7
KCNAB3 KCNB1 KCNC3 KCNE3 KCNG4 KCNH2 KCNH3 KCNH4 KCNH6 KCNJ1 KCNJ14 KCNJ2 KCNK10 KCNK13 KCNK5 KCNK7 KCNMB3 KCNMB4 KCNN1 KCNS1 KCNS2 KCTD10 KCTD12 KCTD13 KCTD20
KCTD21 KCTD6 KDM1A KDM1B KDM4A KDM4B KDM4D KDM7A KDM8 KDSR KEAP1 KGD4 KHDC3L KHK KHSRP KIAA0040 KIAA0319L KIAA0513 KIAA0753 KIAA0825 KIAA0930 KIAA1143 KIAA1191 KIAA1328 KIAA1755
KIAA2013 KICS2 KIF14 KIF15 KIF16B KIF17 KIF18A KIF18B KIF19 KIF1B KIF1C KIF22 KIF24 KIF2A KIF2C KIF3A KIF3B KIF4A KIF5A KIF5B KIF7 KIF9 KIFBP KIFC2 KIFC3
KIRREL2 KISS1R KIT KIZ KLC1 KLC2 KLC4 KLF1 KLF10 KLF11 KLF13 KLF2 KLF4 KLF6 KLF7 KLHDC10 KLHDC3 KLHDC4 KLHDC8B KLHDC9 KLHL10 KLHL11 KLHL12 KLHL17 KLHL18
KLHL2 KLHL20 KLHL21 KLHL24 KLHL25 KLHL26 KLHL27 KLHL30 KLHL35 KLHL36 KLHL38 KLHL41 KLHL42 KLHL7 KLHL8 KLK1 KLK10 KLK3 KLK4 KLK8 KLRB1 KLRD1 KLRG1 KMO KMT2A
KMT2B KMT2C KMT5A KMT5B KMT5C KNG1 KNL1 KNOP1 KNSTRN KPNA2 KPNA3 KPNA4 KPNA6 KPTN KRABD3 KRAS KRCC1 KREMEN1 KREMEN2 KRI1 KRT1 KRT10 KRT14 KRT222 KRT25
KRT75 KRT8 KRT80 KRTAP10-7 KRTAP16-1 KRTCAP3 KRTDAP KSR1 KSR2 KTN1 KYAT1 KYAT3 KYNU L2HGDH L3HYPDH L3MBTL1 L3MBTL2 LACTB LACTB2 LAIR1 LALBA LAMA3 LAMA5 LAMB3 LAMC1
LAMP1 LAMP2 LAMTOR1 LAMTOR2 LAMTOR3 LAMTOR4 LAMTOR5 LANCL1 LANCL2 LAP3 LAPTM4A LAPTM4B LARGE2 LARP1B LARP4 LARP4B LARP7 LARS2 LAS1L LAT LAT2 LATS2 LBP LCA5L LCLAT1
LCMT1 LCMT2 LCN12 LCN6 LCORL LCP1 LDAH LDB1 LDHA LDHD LDLR LDLRAD1 LDLRAD3 LDLRAD4 LEMD2 LEMD3 LENG1 LENG9 LEPROTL1 LETM1 LETM2 LETMD1 LGALS1 LGALS12 LGALS4
LGALS8 LGALSL LGI1 LGI4 LGR4 LGR5 LGR6 LHB LHFPL3 LHFPL4 LHFPL6 LHFPL7 LIAS LIAT1 LIG1 LIG3 LIG4 LILRA5 LILRA6 LILRB3 LILRB4 LIMA1 LIME1 LIMK1 LIMK2
LIMS1 LIN37 LIN52 LIN54 LINS1 LIPC LIPE LIPG LIPH LIPT1 LIPT2 LITAF LIX1L LKAAEAR1 LLGL1 LLGL2 LMAN2 LMAN2L LMBRD1 LMBRD2 LMCD1 LMF1 LMF2 LMLN LMNB2
LMO2 LMO7 LMOD3 LMTK2 LMTK3 LNPK LNX1 LOC100129361 LOC100130705 LOC100505478 LOC100505767 LOC100506944 LOC100507656 LOC102288414 LOC102723545 LOC648044 LOC81691 LONP1 LONP2 LONRF1 LOXL4 LPAR5 LPAR6 LPCAT3 LPCAT4
LPIN2 LPIN3 LPP LRATD2 LRBA LRCH1 LRCH3 LRCH4 LRFN4 LRGUK LRIF1 LRIG2 LRMDA LRP10 LRP11 LRP4 LRP5 LRP8 LRPAP1 LRR1 LRRC14 LRRC15 LRRC20 LRRC24 LRRC27
LRRC28 LRRC39 LRRC3C LRRC42 LRRC43 LRRC46 LRRC47 LRRC49 LRRC56 LRRC58 LRRC61 LRRC63 LRRC71 LRRC73 LRRC8B LRRC8E LRRFIP2 LRRIQ3 LRRN4 LRSAM1 LRTOMT LSM11 LSM2 LSM3 LSM4
LSM5 LSM7 LSMEM1 LSR LSS LTA4H LTB4R LTB4R2 LTBP4 LTC4S LTF LTN1 LTO1 LTV1 LUC7L LUC7L2 LUM LUZP1 LXN LY6D LY6G5B LY6K LY96 LYAR LYN
LYPD6B LYPLA2 LYRM1 LYRM2 LYRM7 LYRM9 LYSET LYSMD1 LYSMD2 LYSMD3 LYSMD4 LYZ LZIC LZTFL1 LZTR1 LZTS2 LZTS3 MACF1 MACIR MACO1 MACROD1 MACROH2A1 MAD2L1BP MAD2L2 MADCAM1
MADD MAF1 MAFB MAFF MAFK MAGEA4 MAGEB3 MAGED1 MAGED2 MAGEH1 MAGI2 MAGI3 MAGOH MAGOHB MAIP1 MAJIN MAK16 MALL MALT1 MAMDC2 MAMDC4 MAML1 MAMSTR MAN1A1 MAN1A2
MAN1B1 MAN1C1 MAN2A1 MAN2B1 MAN2B2 MAN2C1 MANBAL MANF MAP10 MAP1LC3B MAP1S MAP2 MAP2K1 MAP2K2 MAP2K4 MAP2K5 MAP2K6 MAP2K7 MAP3K1 MAP3K10 MAP3K11 MAP3K13 MAP3K2 MAP3K4 MAP3K5
MAP3K6 MAP3K9 MAP4 MAP4K3 MAP4K4 MAP4K5 MAP6 MAPDA MAPK1 MAPK11 MAPK14 MAPK3 MAPK7 MAPK8 MAPK9 MAPKAPK2 MAPKAPK3 MAPKAPK5 MAPKBP1 MAPRE1 MAPRE2 MAPRE3 MAPT MARCHF2 MARCHF3
MARCHF5 MARCHF8 MARCHF9 MARCO MARK2 MARK3 MARK4 MARS1 MARS2 MARVELD3 MASP2 MAST1 MAST2 MAST3 MAST4 MAT2A MATN4 MAVS MAX MBD2 MBD3L2 MBD4 MBD6 MBLAC2 MBNL2
MBOAT2 MBTPS1 MC3R MC5R MCAM MCAT MCCC1 MCCC2 MCEE MCEMP1 MCFD2 MCIDAS MCM10 MCM2 MCM3 MCM3AP MCM5 MCM6 MCM8 MCMBP MCOLN1 MCOLN3 MCRIP1 MCRIP2 MCRS1
MCTP2 MCU MCUB MCUR1 MDC1 MDFIC MDH1B MDN1 MDP1 ME1 ME2 ME3 MEA1 MEAF6 MEAK7 MECOM MECR MED1 MED10 MED12 MED13 MED13L MED16 MED17 MED18
MED19 MED21 MED23 MED24 MED25 MED27 MED28 MED29 MED30 MED31 MED4 MED6 MED8 MED9 MEF2A MEGF10 MEGF8 MEIG1 MEIOB MEIS3 MEMO1 MEN1 MEPCE METAP1 METAP1D
METAP2 METRN METRNL METTL1 METTL13 METTL15 METTL16 METTL17 METTL18 METTL22 METTL26 METTL2A METTL3 METTL5 METTL9 MEX3A MEX3B MEX3D MFAP1 MFAP3L MFF MFGE8 MFHAS1 MFN1 MFN2
MFNG MFSD1 MFSD11 MFSD12 MFSD2A MFSD6 MFSD8 MGAT5 MGMT MGRN1 MGST3 MIA2 MIB1 MIB2 MICAL3 MICALL1 MICOS10 MICU2 MID1 MID2 MIDEAS MIEF1 MIEN1 MIER1 MIER2
MIER3 MIF MIGA1 MIGA2 MIMS2 MINDY1 MINDY2 MINK1 MINPP1 MIPEP MIR10A MIR1199 MIR1249 MIR125A MIR129-1 MIR1306 MIR130B MIR138-1 MIR138-2 MIR145 MIR148A MIR149 MIR150 MIR152 MIR155
MIR182 MIR187 MIR199B MIR200A MIR200B MIR203A MIR208B MIR214 MIR219A1 MIR22 MIR23A MIR24-2 MIR26B MIR27A MIR301A MIR301B MIR3064 MIR3065 MIR330 MIR338 MIR339 MIR33A MIR345 MIR374C MIR378B
MIR421 MIR423 MIR429 MIR449C MIR484 MIR491 MIR499A MIR568 MIR574 MIR599 MIR744 MIR759 MIR760 MIR761 MIR762 MIR875 MIR9-2 MIR99B MIRLET7D MIRLET7E MIS18A MISO1 MITF MKLN1 MKNK1
MKRN1 MKRN2 MLF2 MLH3 MLIP MLKL MLLT10 MLLT6 MLST8 MLX MLYCD MMAB MMACHC MMADHC MMGT1 MMP11 MMP23B MMP27 MMP28 MMP8 MMP9 MMS19 MMS22L MMUT MND1
MNDA MOAP1 MOB1B MOB2 MOB3B MOB3C MOB4 MOCOS MOCS2 MOCS3 MOG MOK MON1A MON1B MORC3 MORF4L1 MORF4L2 MORN1 MORN3 MORN4 MORN5 MOSMO MOSPD2 MOSPD3 MPC2
MPDZ MPHOSPH10 MPHOSPH6 MPHOSPH8 MPHOSPH9 MPI MPLKIP MPND MPP2 MPP3 MPP4 MPPE1 MPRIP MPST MPV17 MPV17L2 MPZ MPZL1 MPZL3 MR1 MRC1 MRFAP1 MRGBP MRGPRE MRI1
MRM2 MRNIP MROH1 MROH8 MRPL10 MRPL11 MRPL12 MRPL14 MRPL15 MRPL17 MRPL2 MRPL20 MRPL21 MRPL22 MRPL23 MRPL24 MRPL27 MRPL28 MRPL3 MRPL32 MRPL33 MRPL34 MRPL35 MRPL36 MRPL37
MRPL39 MRPL4 MRPL41 MRPL42 MRPL45 MRPL46 MRPL47 MRPL48 MRPL52 MRPL53 MRPL54 MRPL55 MRPL58 MRPL9 MRPS11 MRPS12 MRPS14 MRPS15 MRPS16 MRPS17 MRPS18A MRPS18C MRPS2 MRPS21 MRPS22
MRPS23 MRPS24 MRPS26 MRPS28 MRPS31 MRPS33 MRPS6 MRPS9 MRRF MRTFA MRTFB MRTO4 MS4A1 MS4A15 MS4A18 MS4A6A MS4A7 MSANTD1 MSANTD2 MSGN1 MSH2 MSH4 MSH5 MSH6 MSI1
MSI2 MSL2 MSL3B MSMO1 MSN MSRB1 MSRB2 MST1 MST1R MSTO1 MT3 MTA1 MTA3 MTARC1 MTARC2 MTCH1 MTCH2 MTERF1 MTERF2 MTERF3 MTERF4 MTF1 MTFMT MTFP1 MTFR1
MTFR1L MTFR2 MTG1 MTG2 MTHFD1 MTHFD1L MTHFD2 MTHFSD MTIF2 MTIF3 MTMR10 MTMR11 MTMR12 MTMR2 MTMR3 MTMR9 MTOR MTREX MTRF1 MTRF1L MTRFR MTSS1 MTTP MTX1 MTX2
MUC13 MUC20 MUC4 MUL1 MUM1 MUS81 MUTYH MVB12A MVK MVP MX1 MX2 MXD1 MXD3 MXD4 MXI1 MXRA7 MXRA8 MYB MYBL1 MYBL2 MYBPC2 MYBPH MYBPHL MYCBP
MYCBP2 MYCL MYDGF MYG1 MYH10 MYH13 MYH14 MYH2 MYH6 MYL11 MYL12A MYL3 MYL6 MYL6B MYLK3 MYO18A MYO1D MYO1F MYO1H MYO3B MYO5A MYO6 MYO7A MYO9A MYOC
MYOCD MYOF MYOM3 MYOZ1 MYPOP MYSM1 MYZAP MZB1 MZF1 MZT2A N4BP3 NAA25 NAA30 NAA35 NAA38 NAA40 NAA80 NAAA NAALAD2 NAB1 NABP1 NACA NACAD NACC1 NACC2
NADK2 NADSYN1 NAE1 NAGA NAGK NAGLU NAIP NALCN NAMPT NANOS1 NANP NANS NAP1L1 NAP1L2 NAP1L4 NAPEPLD NAPG NARS1 NARS2 NASP NAT10 NAT8 NATD1 NAXD NAXE
NBAS NBEAL1 NBEAL2 NBL1 NBN NCAPH2 NCCRP1 NCF2 NCK1 NCK2 NCKAP1 NCKAP1L NCKAP5L NCKIPSD NCOA1 NCOA3 NCOA4 NCOA7 NCOR1 NCOR2 NDC80 NDE1 NDEL1 NDFIP2 NDRG1
NDRG3 NDRG4 NDST1 NDST2 NDUFA1 NDUFA10 NDUFA12 NDUFA13 NDUFA2 NDUFA3 NDUFA6 NDUFA8 NDUFA9 NDUFAB1 NDUFAF1 NDUFAF2 NDUFAF5 NDUFAF6 NDUFAF7 NDUFB10 NDUFB2 NDUFB3 NDUFB4 NDUFB5 NDUFB6
NDUFB7 NDUFB8 NDUFC1 NDUFC2 NDUFS1 NDUFS3 NDUFS4 NDUFS5 NDUFS6 NDUFS7 NDUFS8 NDUFV1 NDUFV3 NECAB2 NECAB3 NECTIN1 NECTIN2 NEDD1 NEDD4L NEFM NEIL2 NEIL3 NEK1 NEK11 NEK3
NEK4 NELFA NELFB NELFCD NELFE NEMF NEMP1 NENF NEO1 NES NEU1 NEU3 NEURL1 NEURL1B NEURL3 NEURL4 NEUROD4 NEUROD6 NEUROG1 NEUROG3 NF1 NF2 NFAM1 NFATC2 NFATC2IP
NFATC4 NFE2L3 NFIC NFIX NFKB1 NFKB2 NFKBIL1 NFKBIZ NFRKB NFS1 NFU1 NFX1 NFYB NGDN NGFR NGLY1 NGRN NHEJ1 NHERF2 NHERF4 NHLRC4 NHSL3 NIBAN1 NIBAN2 NICN1
NID2 NIF3L1 NIFK NIN NINL NIPA1 NIPA2 NIPAL1 NIPAL3 NIPSNAP2 NISCH NIT1 NIT2 NKAIN1 NKAIN3 NKAPD1 NKAPL NKG7 NKIRAS1 NKIRAS2 NKTR NKX1-2 NKX2-5 NKX2-6 NLE1
NLGN2 NLK NLN NLRC3 NLRP1 NLRP3 NLRX1 NMB NME1 NME3 NME6 NME7 NMI NMNAT1 NMRAL1 NMRK1 NMRK2 NMT2 NMUR1 NNT NOAZFP NOC4L NOCT NOD1 NOL10
NOL11 NOL4L NOL6 NOL7 NOL9 NOLC1 NOM1 NOP14 NOP2 NOP56 NOP58 NOP9 NOPCHAP1 NOS1 NOS1AP NOS2 NOSIP NOTCH2 NOTCH3 NOX1 NOXA1 NOXRED1 NPB NPC2 NPEPL1
NPEPPS NPFF NPHP1 NPHP3 NPHS2 NPM1 NPM3 NPPB NPPC NPR2 NPRL2 NPSR1 NPTN NPTX1 NPTXR NPY4R NQO1 NQO2 NR0B2 NR1D1 NR1D2 NR1H2 NR1I2 NR2C2 NR2F6
NR3C1 NR4A1 NR4A2 NR6A1 NRAP NRAS NRBP2 NRCAM NRDC NRDE2 NRGN NRL NRM NRP2 NRROS NRTN NRXN2 NSD2 NSF NSFL1C NSG2 NSL1 NSMAF NSMCE1 NSMCE4A
NSMF NSRP1 NSUN2 NSUN3 NSUN5 NT5C NT5C3A NT5C3B NT5DC1 NT5DC3 NTAQ1 NTF4 NTMT1 NTN1 NTN5 NTNG2 NTPCR NTSR1 NUBP1 NUBPL NUCB2 NUCKS1 NUDCD3 NUDT1 NUDT14
NUDT16 NUDT16L1 NUDT17 NUDT18 NUDT19 NUDT2 NUDT22 NUDT3 NUDT4 NUDT6 NUDT7 NUDT8 NUDT9 NUF2 NUFIP2 NUMB NUMBL NUP107 NUP133 NUP153 NUP155 NUP160 NUP188 NUP210 NUP214
NUP35 NUP37 NUP42 NUP43 NUP54 NUP58 NUP93 NUPR2 NUS1 NUSAP1 NXF1 NXN NXNL2 NXPE2 NXPH3 NXPH4 NXT1 NYAP1 NYNRIN OAF OAS2 OAS3 OASL OAT OAZ2
OBI1 OBP2A OCIAD1 OCLN OCRL ODAD3 ODAD4 ODAPH ODF1 ODF2 ODF2L OFD1 OGDH OGDHL OGFOD2 OGFOD3 OGG1 OIP5 OLA1 OLFM2 OLFM4 OLFML2B OMG OOSP1 OOSP2
OPA1 OPALIN OPN1SW OPN3 OPN4 OPTC OPTN OR10G2 OR10G9 OR1M1 OR2AT4 OR2T8 OR2V1 OR4D2 OR4E2 OR52A1 OR52I2 OR5AU1 OR6K2 OR6K6 OR8G2P OR9Q1 ORAI1 ORAI2 ORC1
ORC5 ORM1 ORMDL2 OS9 OSBPL11 OSBPL1A OSBPL2 OSBPL3 OSBPL6 OSBPL7 OSBPL9 OSCAR OSCP1 OSER1 OSGEP OSGEPL1 OSGIN1 OSGIN2 OSMR OST4 OSTC OSTF1 OTC OTOGL OTOL1
OTOP2 OTOS OTUB1 OTUD1 OTUD3 OTUD4 OTULINL OVCA2 OVGP1 OXCT1 OXNAD1 OXSM OXSR1 OXT P2RX4 P2RX5 P2RX7 P2RY12 P2RY13 P2RY14 P2RY2 P2RY6 P3H1 P4HA1 P4HA2
P4HA3 P4HB P4HTM PA2G4 PABIR1 PABPC1 PABPC4 PABPN1 PACC1 PACRGL PACS2 PACSIN1 PACSIN2 PACSIN3 PADI2 PADI6 PAF1 PAFAH1B1 PAFAH1B2 PAFAH1B3 PAFAH2 PAGR1 PAIP2 PAIP2B PAK1
PAK1IP1 PAK2 PAK4 PAK6 PALB2 PALD1 PALM PALM2AKAP2 PALS1 PAMR1 PAN2 PAN3 PANK1 PANK2 PANK3 PANX1 PANX3 PAPLN PAPOLA PAPOLG PAPSS1 PAPSS2 PAQR3 PAQR4 PAQR5
PAQR7 PAQR8 PARD3B PARD6A PARD6B PARK7 PARL PARM1 PARN PARP1 PARP10 PARP11 PARP14 PARP16 PARP2 PARP3 PARP6 PARP9 PARPBP PARS2 PARVB PARVG PASK PATL1 PATL2
PATZ1 PAX2 PAXBP1 PAXX PBK PBX2 PBX3 PBXIP1 PC PCBD1 PCBD2 PCCB PCDH12 PCDHB16 PCDHGA1 PCDHGA6 PCDHGB3 PCDHGC4 PCDHGC5 PCF11 PCGF1 PCGF2 PCGF3 PCGF5 PCGF6
PCID2 PCIF1 PCK1 PCK2 PCMT1 PCMTD2 PCNT PCNX3 PCNX4 PCOLCE PCP4 PCSK4 PCSK7 PCTP PCYOX1 PCYOX1L PCYT1A PCYT2 PDCD1 PDCD10 PDCD5 PDCD6 PDCD6IP PDCL PDCL3
PDE2A PDE3B PDE4C PDE6B PDE6C PDE6D PDE6G PDE9A PDF PDGFC PDGFRB PDHB PDIA3 PDIA4 PDIA6 PDIK1L PDILT PDK1 PDK2 PDK3 PDLIM2 PDLIM4 PDLIM5 PDLIM7 PDP1
PDP2 PDPK1 PDPR PDS5A PDS5B PDSS1 PDSS2 PDZD11 PDZD8 PDZD9 PDZK1IP1 PEBP1 PECR PEDS1 PEF1 PELI1 PELI3 PELO PELP1 PEPD PER1 PER3 PERP PES1 PET100
PET117 PEX1 PEX10 PEX11A PEX11G PEX16 PEX19 PEX2 PEX26 PEX3 PEX5 PEX6 PF4 PFDN1 PFDN2 PFDN5 PFDN6 PFKFB3 PFKL PGAM5 PGAP1 PGAP2 PGAP3 PGAP6 PGBD1
PGBD5 PGF PGLYRP1 PGLYRP2 PGM1 PGM2L1 PGM3 PGP PGPEP1L PGRMC1 PHACTR2 PHACTR3 PHACTR4 PHAF1 PHB1 PHC1 PHC3 PHETA1 PHF1 PHF10 PHF11 PHF13 PHF2 PHF20 PHF21B
PHF23 PHF7 PHF8 PHGDH PHIP PHKA1 PHKA2 PHKB PHKG2 PHLDB1 PHLDB3 PHLPP1 PHOSPHO1 PHOSPHO2 PHPT1 PHRF1 PHYH PHYHD1 PHYHIP PI16 PI4K2B PIANP PIAS4 PICK1 PIDD1
PIERCE1 PIERCE2 PIEZO1 PIF1 PIGA PIGB PIGC PIGF PIGG PIGH PIGK PIGM PIGO PIGQ PIGR PIGS PIGT PIGU PIGX PIGY PIH1D1 PIH1D2 PIK3AP1 PIK3C2A PIK3C2B
PIK3C3 PIK3CA PIK3CB PIK3CD PIK3R1 PIK3R3 PIK3R4 PIK3R5 PIKFYVE PILRA PILRB PIM3 PIN4 PINK1 PINLYP PINX1 PIP4K2A PIP4K2B PIP4K2C PIP4P2 PIP5K1B PIP5KL1 PIR PIRT PITHD1
PITPNB PITPNC1 PITPNM1 PITPNM3 PITRM1 PITX3 PIWIL4 PJA2 PKD1 PKD1L3 PKD2L2 PKDCC PKIB PKIG PKM PKMYT1 PKN1 PKN3 PKNOX1 PKP1 PKP2 PKP3 PLA1A PLA2G12A PLA2G15
PLA2G1B PLA2G3 PLA2G4B PLA2G7 PLA2R1 PLAA PLAC1 PLAG1 PLAUR PLB1 PLCB2 PLCB3 PLCD1 PLCG1 PLCH2 PLCL1 PLCL2 PLCXD1 PLD2 PLD3 PLD4 PLEC PLEKHA1 PLEKHA6 PLEKHA8
PLEKHB1 PLEKHB2 PLEKHF1 PLEKHF2 PLEKHG2 PLEKHG3 PLEKHH1 PLEKHH2 PLEKHH3 PLEKHM1 PLEKHM2 PLEKHM3 PLEKHN1 PLET1 PLGRKT PLIN2 PLIN3 PLK3 PLK4 PLLP PLOD1 PLOD3 PLPBP PLPP1 PLPP2
PLPP3 PLPP5 PLPP6 PLPP7 PLRG1 PLSCR3 PLSCR4 PLTP PLXNA1 PLXNA3 PLXNB1 PLXNB2 PMEL PMEPA1 PMF1 PMFBP1 PML PMM1 PMPCA PMPCB PMVK PNCK PNISR PNKP PNLIPRP1
PNLIPRP2 PNN PNP PNPLA2 PNPLA3 PNPLA6 PNPLA7 PNRC1 POC1A POC1B POC5 PODNL1 POFUT2 POFUT4 POGK POGLUT1 POGLUT2 POGZ POLA2 POLB POLD2 POLD4 POLE POLE2 POLE4
POLI POLL POLN POLR1F POLR1G POLR1H POLR1HASP POLR2D POLR2E POLR2F POLR2G POLR2H POLR2I POLR2J POLR2K POLR2L POLR2M POLR3A POLR3B POLR3D POLR3F POLR3G POLR3GL POLR3K POLRMT
POM121 POMK POMP POMT1 POMT2 PON2 POP4 POP5 POP7 POR POT1 POU2AF1 POU2F2 POU2F3 POU4F1 POU5F1 POU5F2 PPA1 PPA2 PPAN PPARA PPARD PPARGC1B PPCDC PPCS
PPFIA1 PPFIA3 PPFIA4 PPFIBP2 PPIB PPIC PPID PPIF PPIG PPIH PPIL2 PPIL3 PPIL4 PPIL6 PPL PPM1B PPM1D PPM1E PPM1J PPM1M PPOX PPP1CC PPP1R11 PPP1R12B PPP1R13B
PPP1R13L PPP1R14A PPP1R14B PPP1R14D PPP1R16A PPP1R16B PPP1R1C PPP1R2 PPP1R21 PPP1R27 PPP1R35 PPP1R36 PPP1R37 PPP1R3E PPP1R3F PPP1R3G PPP1R7 PPP2CA PPP2CB PPP2R2A PPP2R2D PPP2R3A PPP2R5B PPP2R5C PPP2R5D
PPP3CB PPP3CC PPP3R1 PPP4R1 PPP4R3A PPP4R4 PPP5C PPP6C PPP6R2 PPRC1 PPT1 PPT2 PPTC7 PPWD1 PPY PQBP1 PRADC1 PRAF2 PRAM1 PRAMEF8 PRC1 PRCC PRDM1 PRDM10 PRDM2
PRDM4 PRDM8 PRDM9 PRDX1 PRDX2 PRDX5 PRDX6 PREB PRELID2 PRELID3A PRELID3B PREP PREPL PRF1 PRG2 PRG3 PRICKLE3 PRIM1 PRIMPOL PRKAA1 PRKAB1 PRKAB2 PRKACA PRKACB PRKAG2
PRKAG3 PRKAR1A PRKAR2A PRKCA PRKCB PRKCH PRKCQ PRKCSH PRKRA PRKRIP1 PRM2 PRMT2 PRMT2IP PRMT3 PRMT5 PRMT6 PRMT7 PRND PRNP PROCA1 PROCR PRODH PROP1 PROS1 PROX1
PRP4K PRPF19 PRPF3 PRPF31 PRPF38A PRPF38B PRPF39 PRPF40B PRPF6 PRPSAP1 PRPSAP2 PRR13 PRR14 PRR14L PRR29 PRR5 PRR5L PRR7 PRRC2B PRRG2 PRRT2 PRRX1 PRSS12 PRSS16 PRSS2
PRSS22 PRSS23 PRSS43P PRSS45P PRSS50 PRSS56 PRSS57 PRSS58 PRSS8 PRTN3 PRUNE1 PRX PRXL2A PRXL2B PRXL2C PSAP PSAPL1 PSAT1 PSCA PSD PSEN1 PSEN2 PSENEN PSMA2 PSMA3
PSMA4 PSMA5 PSMA6 PSMB10 PSMB4 PSMB5 PSMB6 PSMB7 PSMC1 PSMC3 PSMD1 PSMD11 PSMD12 PSMD13 PSMD2 PSMD3 PSMD4 PSMD5 PSMD6 PSMD8 PSMD9 PSME1 PSME3 PSME3IP1 PSME4
PSMF1 PSMG1 PSMG2 PSMG4 PSORS1C2 PSPC1 PSPH PSPN PSRC1 PSTK PSTPIP1 PTAFR PTBP2 PTBP3 PTCD1 PTDSS1 PTER PTGER1 PTGER3 PTGER4 PTGES2 PTGES3 PTGES3L PTGIR PTGR2
PTGS1 PTGS2 PTH1R PTH2 PTK2 PTK6 PTK7 PTMS PTOV1 PTP4A1 PTP4A3 PTPA PTPN11 PTPN12 PTPN13 PTPN14 PTPN18 PTPN2 PTPN20 PTPN21 PTPN3 PTPN4 PTPN9 PTPRA PTPRN2
PTPRS PTPRU PTRH1 PTRHD1 PTS PTTG1 PTTG1IP PUF60 PUM2 PURA PURG PUS1 PUS3 PUS7 PUS7L PUSL1 PVALB PVR PVT1 PWP2 PWWP2A PWWP2B PXK PXMP2 PXMP4
PXYLP1 PYCR1 PYCR2 PYCR3 PYGB PYGM PYGO2 PYHIN1 PYROXD1 PYROXD2 PYURF QARS QDPR QPCTL QRFP QRFPR QRICH1 QSOX1 QSOX2 QTGAL QTRT1 QTRT2 R3HCC1 R3HCC1L R3HDM4
